Organism: Homo sapiens
Source: CellMarker 2.0
Tissue: Stomach
Condition: Gastric Cancer

Marker genes (2):
- TNFRSF19 (TNF receptor superfamily member 19): reported as TROY; experiment (PMID 32060101)
- LGR5 (leucine rich repeat containing G protein-coupled receptor 5): experiment (PMID 32060101)

Cell type: Gastric stem cell, Stomach, Gastric Cancer
Papers: Single-Cell Genomic Characterization Reveals the Cellular Reprogramming of the Gastric Tumor Microenvironment. Clinical cancer research : an official journal of the American Association for 2020 (PMID 32060101)
